Hypersensitivity
Homo sapiens, DisGeNET, curated associations

UMLS: C0020517
Class: Pathologic Function

Associated genes (64):
- CCL2 (C-C motif chemokine ligand 2): score 0.50; CTD; 2 papers
- HLA-B (major histocompatibility complex, class I, B): score 0.41; CTD; 1 papers
- IL4 (interleukin 4): score 0.31; CTD; 2 papers
- IL17A (interleukin 17A): score 0.31; CTD; 1 papers
- ABCF1 (ATP binding cassette subfamily F member 1): score 0.30; CTD; 1 papers
- ALB (albumin): score 0.30; CTD; 1 papers
- CASP1 (caspase 1): score 0.30; CTD; 1 papers
- CD40LG (CD40 ligand): score 0.30; CTD; 1 papers
- CCR1 (C-C motif chemokine receptor 1): score 0.30; CTD; 1 papers
- CCR6 (C-C motif chemokine receptor 6): score 0.30; CTD; 1 papers
- CSF2RA (colony stimulating factor 2 receptor subunit alpha): score 0.30; GENOMICS_ENGLAND; 1 papers
- CYP1A1 (cytochrome P450 family 1 subfamily A member 1): score 0.30; CTD; 1 papers
- DSG1 (desmoglein 1): score 0.30; CTD; 1 papers
- CXCR3 (C-X-C motif chemokine receptor 3): score 0.30; CTD; 1 papers
- CXCL1 (C-X-C motif chemokine ligand 1): score 0.30; CTD; 1 papers
- HLA-DQA1 (major histocompatibility complex, class II, DQ alpha 1): score 0.30; CTD; 1 papers
- HLA-DQB1 (major histocompatibility complex, class II, DQ beta 1): score 0.30; CTD; 1 papers
- HLA-DRB1 (major histocompatibility complex, class II, DR beta 1): score 0.30; CTD; 1 papers
- HLA-DRB4 (major histocompatibility complex, class II, DR beta 4): score 0.30; CTD; 1 papers
- HLA-DRB5 (major histocompatibility complex, class II, DR beta 5): score 0.30; CTD; 1 papers
- HP (haptoglobin): score 0.30; CTD; 1 papers
- IFNG (interferon gamma): score 0.30; CTD; 2 papers
- IL1B (interleukin 1 beta): score 0.30; CTD; 1 papers
- IL1R1 (interleukin 1 receptor type 1): score 0.30; CTD; 1 papers
- IL2RB (interleukin 2 receptor subunit beta): score 0.30; CTD; 1 papers
- IL5RA (interleukin 5 receptor subunit alpha): score 0.30; CTD; 1 papers
- IL6 (interleukin 6): score 0.30; CTD; 1 papers
- IL6ST (interleukin 6 cytokine family signal transducer): score 0.30; CTD; 1 papers
- CXCR2 (C-X-C motif chemokine receptor 2): score 0.30; CTD; 1 papers
- IL13 (interleukin 13): score 0.30; CTD; 1 papers
- IL16 (interleukin 16): score 0.30; CTD; 1 papers
- IL18 (interleukin 18): score 0.30; CTD; 1 papers
- ITGB2 (integrin subunit beta 2): score 0.30; CTD; 1 papers
- KNG1 (kininogen 1): score 0.30; CTD; 1 papers
- CXCL9 (C-X-C motif chemokine ligand 9): score 0.30; CTD; 1 papers
- MTHFR (methylenetetrahydrofolate reductase): score 0.30; CTD; 1 papers
- MYLK (myosin light chain kinase): score 0.30; CTD; 1 papers
- PF4 (platelet factor 4): score 0.30; CTD; 1 papers
- PPBP (pro-platelet basic protein): score 0.30; CTD; 1 papers
- MAP2K6 (mitogen-activated protein kinase kinase 6): score 0.30; CTD; 1 papers
- CCL3 (C-C motif chemokine ligand 3): score 0.30; CTD; 2 papers
- CCL4 (C-C motif chemokine ligand 4): score 0.30; CTD; 2 papers
- CCL7 (C-C motif chemokine ligand 7): score 0.30; CTD; 1 papers
- CCL8 (C-C motif chemokine ligand 8): score 0.30; CTD; 1 papers
- CCL11 (C-C motif chemokine ligand 11): score 0.30; CTD; 1 papers
- CCL17 (C-C motif chemokine ligand 17): score 0.30; CTD; 1 papers
- CCL19 (C-C motif chemokine ligand 19): score 0.30; CTD; 1 papers
- CCL20 (C-C motif chemokine ligand 20): score 0.30; CTD; 1 papers
- CCL24 (C-C motif chemokine ligand 24): score 0.30; CTD; 1 papers
- CXCL5 (C-X-C motif chemokine ligand 5): score 0.30; CTD; 1 papers
- CX3CL1 (C-X3-C motif chemokine ligand 1): score 0.30; CTD; 1 papers
- SELP (selectin P): score 0.30; CTD; 1 papers
- SPP1 (secreted phosphoprotein 1): score 0.30; CTD; 1 papers
- TAC1 (tachykinin precursor 1): score 0.30; CTD; 1 papers
- TGFB1 (transforming growth factor beta 1): score 0.30; CTD; 2 papers
- TNF (tumor necrosis factor): score 0.30; CTD; 2 papers
- TNFRSF1A (TNF receptor superfamily member 1A): score 0.30; CTD; 1 papers
- TNFRSF1B (TNF receptor superfamily member 1B): score 0.30; CTD; 1 papers
- IL1R2 (interleukin 1 receptor type 2): score 0.30; CTD; 1 papers
- CCR9 (C-C motif chemokine receptor 9): score 0.30; CTD; 1 papers
- CD274 (CD274 molecule): score 0.30; CTD; 2 papers
- CLEC4A (C-type lectin domain family 4 member A): score 0.30; CTD; 1 papers
- COMMD1 (copper metabolism domain containing 1): score 0.30; CTD; 1 papers
- CCR2 (C-C motif chemokine receptor 2): score 0.30; CTD; 1 papers
